Igs5, Ovary
Drosophila melanogaster, singleCellBase

Papers: Multiple Niche Compartments Orchestrate Stepwise Germline Stem Cell Progeny Differentiation
Tissue: Ovary

Markers, PMID 33357404 (1):
santa-maria
